Organism: Canis lupus familiaris
Source: Gene Ontology annotations
Aspect: cellular component
Evidence codes: IBA biological aspect of ancestor; IEA electronic annotation

Genes annotated directly (1):
- HEMK2: part of, IBA; IEA

GO term: eRF1 methyltransferase complex
A protein complex required for the methylation of a glutamine (Gln) residue in the protein release factor eRF1. In S. cerevisiae, this complex consists of at least Trm112p and Mtq2p.
Identifier: GO:0035657
Synonyms: eRF1 MTase complex
Parent terms: is a methyltransferase complex
